Gene set: Hyperinsulinemic hypoglycemia familial 2
Species: Homo sapiens
Database: Enrichr library Rare Diseases AutoRIF Gene Lists
Set type: genes associated with a disease
Resource: https://amp.pharm.mssm.edu/geneshot/

Genes (24):
PGD, INS, IGFBP1, ABCC8, SKP2, CDKN1C, GK, HNF1A, PAX8, GCK, HADH, KCNJ5, MKI67, KCNJ11, CA2, TCF7L2, SLC2A2, MSTN, TRPM4, GLUD1, HNF4A, BAD, SLC16A1, MTOR
